egg laying phentolamine resistant
Caenorhabditis elegans, WormBase phenotype annotations

Animals are not induced to lay eggs in reponse to exogenous phentolamine. In C. elegans, phentolamine stimulates egg-laying.

Identifier: WBPhenotype:0001341
Parent terms: is a egg laying response to drug variant; is a phentolamine resistant

Genes whose perturbation gives this phenotype (23):
- unc-86 (Transcription factor unc-86): (allele) WBPaper00000635
- egl-24: (allele) WBPaper00000635
- egl-26 (Egg-laying defective protein 26): (allele) WBPaper00000635
- unc-54 (Myosin-4): (allele) WBPaper00000635
- paqr-2 (Adiponectin receptor protein): (allele) WBPaper00000635
- lin-29 (C2H2-type domain-containing protein;Zinc finger transcription factor lin-29): (allele) WBPaper00000635
- egl-2 (Potassium voltage-gated channel protein eag): (allele) WBPaper00000635
- egl-30 (Guanine nucleotide-binding protein subunit alpha): (allele) WBPaper00000635
- egl-1 (Programmed cell death activator egl-1): (allele) WBPaper00000635
- egl-38 (Paired box protein 5 homolog): (allele) WBPaper00000635
- egl-23 (Potassium channel domain-containing protein): (allele) WBPaper00000635
- unc-85 (putative histone chaperone asf-1): (allele) WBPaper00000635
- egl-13 (HMG box domain-containing protein;Transcription factor egl-13): (allele) WBPaper00000635
- egl-36 (Potassium voltage-gated channel protein egl-36): (allele) WBPaper00000635
- egl-33: (allele) WBPaper00000635
- egl-17 (uncharacterized protein): (allele) WBPaper00000635
- lin-7 (Protein lin-7 homolog): (allele) WBPaper00000635
- egl-5 (Homeobox protein egl-5): (allele) WBPaper00000635
- unc-59 (Septin): (allele) WBPaper00000635
- sdc-1 (C2H2-type domain-containing protein;Zinc finger protein sdc-1): (allele) WBPaper00000635
- egl-15 (Myoblast growth factor receptor egl-15;receptor protein-tyrosine kinase): (allele) WBPaper00000635
- egl-31: (allele) WBPaper00000635
- unc-53 (Adapter protein unc-53;Calponin-homology (CH) domain-containing protein): (allele) WBPaper00000635
